# integral component of membrane (part 1 of 2)

Organism: Homo sapiens
Source: Harmonizome dataset GO Cellular Component Annotations 2015
Set type: cellular component

The component of a membrane consisting of gene products and protein complexes that have some part that penetrates at least one leaflet of the membrane bilayer. This component includes gene products that are buried in the bilayer with no exposure outside the bilayer. (Gene Ontology, GO_0016021)

Genes (4836):
HYAL4, ARMH4, RHEX, TMPPE, OR7G1, CNIH1, KCNC3, LHFPL7, SMCO3, ADAM23, OR2Y1, TMEM171, COX6C, VKORC1L1, COX16, NDFIP1, ATP2A3, OR6B2, PIGB, SSMEM1, UNC50, ADGRV1, LARGE2, VSTM2B, OR2T11,
PCDH19, OR4K13, TNFSF13B, ANO7, TMEM139, OR5H2, SIRPB2, HS3ST5, NXPE2, PARM1, PTPRO, MPZL3, RAMP1, CLEC2B, SLC15A3, AQP4, TM7SF2, SLC2A3, GSG1L, EGFR, CX3CR1, SLCO2B1, LILRA4, GAL3ST2, TGOLN2,
RYK, MTCH2, TYRP1, SLC22A20P, CDS2, ADGRB3, GAL3ST3, XXYLT1, OR6K2, SLC26A9, OR6Q1, ADGRG1, BSG, ATP13A3, CEACAM8, PLXDC1, LMBR1, VAMP1, CELSR1, TMEM26, MEGF10, ELOVL2, SMIM22, NPBWR2, TM6SF2,
TUSC3, SLC16A5, CALHM1, SLC25A30, PROM1, MUC13, PLPPR3, PEX2, FNDC3B, SUSD3, SLC28A2, SLC22A25, C17orf78, LMTK3, NECTIN1, SOAT2, SIGLEC6, GPRC6A, CTAGE1, TMPRSS11E, HCRTR1, ARSA, PCSK7, PGAP4, LAPTM5,
ABCD2, ELOVL6, OR10J1, PIP4P2, PLA2R1, OR2AT4, TMIGD1, SUSD2, CANT1, ERMARD, ATG9B, EPHA7, ERLIN1, CLDN14, DNAJC16, MTFP1, PCDHGC5, SPATA31D1, SLC45A3, TMEM14C, F11R, LFNG, GRINA, PTPRU, STX6,
SCNN1D, INAFM1, PDPN, KEL, TM2D3, CD7, WSCD1, CLEC12B, STEAP4, SLC16A13, TMEM223, ABCA6, TMEM255B, GALNT7, SLC3A1, ATL1, ELAPOR1, DSG3, RNF144B, LRRC15, VEZT, TMEM97, P2RX7, IL1RAPL2, SLC26A5,
FCRL5, TMEM169, GABRB1, C11orf24, ADRM1, PAQR6, CDKAL1, HTR1F, TAAR9, BRICD5, ERAP1, ST3GAL4, VANGL2, PRSS55, ROR2, MANEAL, GPR137C, LRIT2, OR2G6, CHRNG, ACVR2B, GALNT11, GPR63, TMEM43, NECTIN2,
ARMCX2, TSPAN8, NSG2, OR4M2, LRRC25, CALHM3, CLCA1, AQP5, TMEM105, FGFRL1, AMIGO3, PTH2R, OR2AE1, NRSN2, MRGPRF, STEAP3, ASPHD2, GGT7, PLSCR3, HTR3D, ANO8, SIRAL2, CD1A, TIMM50, OR5W2,
HS3ST2, PTPRB, HTR4, PNPLA8, TMEM79, THBD, SLC46A1, SLC24A5, MEP1A, OR9K2, ADCY2, B3GNT7, VTI1B, GREB1L, PCDHB14, CRLS1, MGAT3, SLC16A2, DCST1, CHST12, CSPG5, PCNX3, TMEFF2, GJA5, FUT8,
LY6G6F, LINGO1, OR8D4, LEPROTL1, OR2F1, SLN, ABCC4, ZDHHC12, OR52E6, ADAM11, INTS2, FCGR1BP, FUT4, STOML3, SMIM3, FUT3, OR52W1, NDST4, OR4K5, NECTIN4, KCNK13, TAS2R5, TP53I13, KRTCAP3, LPCAT1,
FAIM2, CD33, TMBIM6, ZDHHC11B, MFSD11, RNF144A, OR8B12, F3, NPHS2, SMIM1, CDC50A, TPO, CERS6, PODXL2, HIGD1C, PCDHB13, SPATA31A7, TAPBPL, CRLF2, XKR9, LRFN3, SLCO1A2, UBXN8, NPR2, PCDH17,
SYT11, CAMLG, SMLR1, GPR141, CLDN23, PCDHGB3, KCNAB3, DSCAM, B3GAT1, CDH20, GALNT3, TOR1AIP2, SLC10A1, SYT7, SPATA31D3, CDHR4, COL25A1, TLCD4-RWDD3, DNAJC14, ATP4A, LRP1B, SLC39A4, SLC39A3, MPP2, ATP6AP1,
LANCL1, SLC29A4, TENM3, SYT13, GLT6D1, TRIM13, OR4C11, MFSD12, B3GALT5, TRPV5, SCNN1A, SLC35B4, LGR5, CALHM6, GPC1, SLC14A1, TMEM39B, PSEN1, SERINC4, ABCC2, PITPNM3, EPHB3, LMAN1, SFXN5, TRDN,
SLC25A21, STX7, MTCH1, ADORA1, PLGRKT, NLGN1, CD22, SERTM1, PTCHD1, OR9A4, REEP4, ADIPOR2, PRCD, SFRP4, OR51B6, TMPRSS11F, SLC35E3, NPY2R, CD63, KCNQ2, FAM209A, OR8A1, OR52A5, MAN1A1, MMD2,
ADCY7, SLC16A10, GJA3, SEMA6A, IZUMO3, OR10P1, CACNA1H, SCN4A, MCUB, SLC12A1, MS4A3, SLC6A16, OR4K17, TMPRSS9, SLC22A12, RHBDL2, PTPRN2, TMEM176A, COX8C, OR51E2, MSR1, KCNQ5, TMEM233, MCHR1, BTN1A1,
SLC37A2, GPR15, SLC29A1, SLC35B1, OR51L1, SHISA5, NMUR1, B3GALNT2, C14orf180, FLRT2, APH1B, SLC34A3, SYNE4, SHISA7, TMX4, NLGN2, P2RX3, SLC12A7, SPATA25, ARMCX3, OR10H4, CLEC4D, PTPRG, OR1M1, PTGFR,
FZD10, SLC8A3, MYO9A, MS4A8, UGT2B17, NGFR, IL12RB2, HLA-E, PIEZO2, MMD, FCRL4, GLP2R, KCNK10, TMEM164, MPZL2, SLC38A6, TMEM63A, DIO1, GOLIM4, ABCA7, SLC24A4, IL17RD, ABCG1, PCDHA6, LINC02903,
PTDSS2, LY9, CACNB2, NCAM1, TMX3, STOML1, IL7R, F2R, SLC26A7, CNGB1, TP53I11, DHODH, TAS1R3, CHST9, ITGAV, GPR179, SLC6A11, SPATA31E1, OR5M10, SLC25A16, SLC25A1, RAET1G, STT3B, B3GALNT1, GLCE,
AQP7, SLC1A2, ZDHHC6, GALNTL6, CADM4, ST6GALNAC5, NFXL1, OR6B3, ATP5MC2, MICU3, SLC16A9, SLC28A3, CARD19, PTGFRN, LRRC19, SLC4A1, SLC66A2, SLC35C1, PCDHB10, PIGF, FNDC3A, NEMP1, IL1RAP, TMEM163, MPV17L,
BAMBI, PMEPA1, PLAAT2, FLNB, TOMM7, ASPHD1, OR8B3, TMEM154, ZDHHC14, IGSF11, PRRT1, PCDH20, SLAMF6, LRTM2, FUNDC2, TLCD5, SLFN12L, P2RY4, CD52, ANTXRL, CBARP, HS3ST3B1, CERS3, ST3GAL5, STIMATE,
CD300LD, CLDN22, DLL1, DAGLB, UGT1A9, LSMEM2, ZDHHC7, OR9I1, HIGD1B, STBD1, CALHM2, GYPC, TMEM212, EMP3, EMC1, UCP2, HFE, GABRD, TPCN2, KL, CD226, KIRREL2, HSD3B1, GJC1, PCSK5,
FITM2, ARSH, SLC12A6, AVPR1A, GAL3ST4, SEC14L6, CAPRIN1, OR5V1, FFAR2, FCRL3, CMTM4, OR5P2, LRP8, AVPR1B, OR51M1, OR2L5, SLC6A3, TMEM41B, OR11H6, TMC5, PCDHGA5, TMEM102, GIMAP1, OR5A2, DIPK1B,
GLRA1, TNFRSF19, OR52R1, CLDN10, CD101, OR52K2, ROR1, OR14C36, SLC49A3, GSG1, SYT12, SLC26A4, KCNJ9, LDLRAD4, SMIM7, OR52I2, MS4A14, TOR4A, PKD2L2, VCAM1, OR8D2, SCTR, DUOXA1, TAS2R7, NSDHL,
SLC22A8, C3orf18, NIPSNAP2, ALG6, MAL, ADCY9, SLC22A6, OR4F6, TMEM245, FAR1, ABCA2, SLC35F6, CCKBR, NOX4, ATP10B, ABCA8, SFT2D3, PINK1, CHST6, C1orf162, MERTK, PRLR, SLC6A12, TMEM229B, ENTPD1,
CALY, SLC25A27, TMCC1, OR5A1, POC1B-GALNT4, SPTLC2, OPRM1, SYVN1, TMEM192, DRD4, SERINC1, CNGA3, CNGA1, SHISA3, TMEM25, PTPRF, PAM, OR1L3, SLC33A2, PVR, CLSTN3, CX3CL1, SLC6A8, NTRK3, FLT3,
KIRREL1, OR13F1, CLDN17, KCNJ13, GPR4, CNGA4, SMIM17, TMEM131, SLC39A11, SLC22A15, ERVV-2, ACP4, EFNB2, GRM5, ATP8B4, LRP1, ADGRB1, SLC7A2, PILRA, FOLH1, HAVCR1, ELOVL1, REEP2, CCDC51, MFN2,
TMEM14A, KCNH5, APLP2, C11orf87, OR5K3, CADM1, EXTL1, PTGES, OR5M8, SLC25A15, B4GALNT2, SLC46A3, NRG4, SLCO2A1, DNAJC19, CHRNB2, PLPP4, OR10A7, OR4F21, OR51S1, TAPBP, APOO, GALNT8, HTR2C, SLC41A3,
OR2T5, CIP2A, UGT2B15, RHBDD1, OR52N5, WDR11, MAN1B1, TMEM74, ATP2B4, PLPP6, NEO1, REEP1, SLC34A2, SLC30A2, SLC5A7, ALDH3A2, LRPAP1, ATP6V0E2, OR6M1, HTR3E, TREML1, GJD3, CEACAM1, POMT2, MIMS2,
PNPLA6, TMBIM1, DGAT2, RNF5, ADGRG6, CNST, FMR1NB, GJB1, OR4C12, TM4SF1, IFNLR1, EDNRB, PIGY, CDH23, MPC2, HS2ST1, GLG1, KCND1, SUCO, TMEM170A, SCARA5, NCKAP1L, TMIGD2, DSCAML1, P2RY14,
RNF186, RET, SLC9A7, IGSF9, PAG1, B4GALT5, XPR1, LTB4R, SC5D, LOC102725035, CD163L1, ZNF219, PCDHB15, ABCD3, KIT, AREG, TMEM86A, FICD, MRGPRD, QRFPR, COX7A1, KHDC1, XKR8, UCP3, MXRA7,
FNDC9, PEX14, OR6S1, CLEC5A, SPATA31J1, SLCO1B3, ADRB3, MAOA, SLC4A5, MMP15, OR6A2, LBR, DEGS1, UPK3B, SLC15A4, CLEC2D, ERAP2, ATL2, ATP6V1A, TMEM60, TXNDC15, FKRP, CDHR3, LHCGR, HRH4,
CAV2, SLC35F1, TREM2, IFNGR1, CCR2, P2RX2, CTDNEP1, LRRC4B, OR4A47, EVA1A, CNPY2, PROKR2, TAS2R41, STXBP6, MT-ND6, SLC10A7, CNTNAP4, RARRES1, UGT3A1, PCDHGB1, OR6C74, OPN4, OR5B17, SLC1A4, BPNT2,
SEC62, P2RX6, SDK2, TMEM150B, CALCRL, ADGRG3, C19orf38, OR1K1, ABCG4, OR13G1, SLC9C2, GRIK1, GCNT4, ESYT1, SLC30A3, FFAR1, B3GNT2, FUT7, ALOX5AP, TRPM2, ATP2B2, SPATA31D4, OR13A1, STING1, ERBB4,
DPP6, TMEM200B, GPR162, ERVW-1, SAYSD1, EPHA1, CNR2, TMEM135, PGAP2, SYNDIG1L, CATSPERQ, SLC38A7, YIF1B, PTGIS, CHRNE, KIRREL3, LYPD3, HMGCR, CYP8B1, ATP6V0A1, LRIT1, HRH2, PTAFR, MAG, LRRN2,
PTPRT, CACNA1A, SLC22A24, MROH7, SNX14, VSIG10L, CEMIP2, CHST4, OR2T8, TMEM236, TMEM101, OR2T6, OR2C3, TMEM98, GJA8, SLC22A5, HLA-G, ABO, OR1E2, LRRC37B, OXTR, OR1F1, APOM, PRF1, OR7C2,
ABHD3, ORAI2, PREB, PAQR8, ST7, TACSTD2, IL1R1, IFITM3, GABRA3, PEX11G, SLC25A45, AMIGO1, CEACAM3, TNFRSF14, CD300LB, PPOX, PIGQ, SLC23A2, B3GNT4, LRFN1, FXYD3, OR5B12, SEMA5B, UGT1A4, OR10Z1,
CD9, UST, CLGN, PKHD1, CCDC136, PDCD1, SLC10A4, SMDT1, CLCN7, DCLK1, SLC17A3, GPR176, AQP10, SGPL1, MEST, NNT, MIGA1, SMIM15, SEC61B, SSTR1, SLC5A4, ZYX, UGT1A5, PCDH18, PLXND1,
SAMM50, LTAP1, TAS2R4, ACER3, JPH2, ADAM30, ERBB3, CLEC4C, KCNC2, CLCNKB, SLITRK6, RER1, GRIN2B, DST, ICAM2, ITPR2, SLC75A1, LRRC3, CHST2, ZDHHC3, SLC4A7, SFXN4, AMN, OR6Y1, CD6,
NCSTN, KCNB2, P2RX4, AGER, HCN4, LGR4, TMEM109, OR52N4, LAG3, SLC4A8, LRRC37A3, TMEM252, STIM2, FAXC, CEACAM5, AGTR2, CMTM3, PACC1, MPL, FCER2, TCP11, B3GAT3, ATP2C2, CHST3, CLDN6,
MGARP, DPY19L3, ADGRL3, B4GALT3, SSR4, ACP5, ELOA3BP, SLC6A6, CEPT1, ENTPD8, PCDH7, OR5M3, UCP1, C3orf80, CALR, TEK, KCND2, PRPH2, NLGN4Y, CACFD1, KASH5, OR10H2, ZPLD1, SGCB, NRP2,
KIR3DS1, CPT1B, PLXNA4, TMEM161B, EXT1, PIK3IP1, GPR33, MTCL3, RELT, CLSTN2, SLC17A2, HEPH, AGPAT3, TSHR, POMGNT1, OR4C16, CYB561A3, SLC44A3, PKP2, KLRF1, TMEM63C, NPIPB3, PIGW, RNF43, SLC45A2,
SIGLEC15, ATP6V1G2, TAAR1, TMC1, GABBR2, MPV17, NPC1L1, TMPRSS3, ENTREP3, GPR183, GPR132, SYT9, B3GNT1, SLC13A2, ABCB1, OR10K2, TLR5, ADGRE2, SRPRA, SLC13A4, MCL1, KNCN, CYB5A, SEC63, PIGZ,
TIMD4, TOMM34, PIGG, EXTL2, ADRB2, SLC22A4, SLC35A4, SLC35E2A, NFASC, PSAP, ASTN2, DCHS2, TNFSF9, RMDN3, TAS1R2, MMGT1, CEACAM21, FAR2, OR2T34, SYNGR3, SMIM12, CRB1, RNFT1, TMEM47, RCE1,
GRIK3, TRPM5, RPP38-DT, AGTRAP, TSPAN31, ABCC5, EPHA5, TAS2R8, QSOX1, GPC4, JAG1, KCNJ10, MS4A7, RTP3, RNF133, PTCH1, SYPL2, TAAR2, UGT1A7, SMIM14, GP6, IFNAR2, ADGRF3, LTBR, OR7A5,
OR7G2, MRC1, JPH4, OR4K15, HTR2A, GJB5, TSPAN1, IFI27L2, GBGT1, ADGRD1, OR2AG1, KIR2DL3, SLC24A3, EBPL, PIGN, CTAGE6, ALG9, RNF139, THSD7A, RRP12, SORL1, SLC36A4, MPIG6B, GOLGB1, FXYD1,
NTRK2, HTR1D, MBTPS1, DRAM1, SCN2A, MICB, CDH26, STX19, TSBP1, COA3, SLC5A9, ZDHHC2, WLS, LHFPL1, XCR1, GRIN3A, KIR3DL2, LILRB5, NOMO3, TMEM250, CYB5B, TMEM41A, SYS1, NLGN4X, CD274,
STT3A, CERK, OR5H6, TMEM74B, SRD5A3, FZD5, RETREG2, SLC15A1, GJC3, SLC8A2, OR5M11, CSF2RB, CD36, CHRNA4, SLC35A3, MARCHF9, KCNC4, NAT8, RMDN2, SLC4A10, SGCA, USP30, CLCN3, SFXN1, RNF26,
CHST11, FAAH, SEC61A1, OR2T33, SUN5, CDS1, ZDHHC17, SLC52A2, CLEC1B, GPX8, KCNMB2, C5AR2, TAS2R16, TNFRSF9, ABCA5, SLC38A10, SEZ6L, SLC5A1, HSD11B1, RHAG, SPG7, SLC23A3, IL17RB, OR2T1, MFSD6,
SMIM13, LYSMD4, JPH1, TNFRSF10C, ITM2B, UNC5C, MYADM, KCNS3, NAT8B, PRRG2, LRRN4CL, SLC16A6, SYT8, PIGM, PLLP, FAT3, ABCG2, IFITM5, SPPL2B, CCR7, OR1J4, ZDHHC13, SLC39A12, ATP8B3, OR8H3,
SDK1, UBAC2, IFITM2, SLC38A5, TMEM185B, SEC14L5, CYP26C1, OLR1, MUC22, TACR1, IL18R1, PCDHA13, OR7C1, TMEM168, TMEM201, GPR142, TGFBR3, MCAM, CD4, VSIG2, MAVS, HLA-F, PCDH11X, TMEM222, ADGRG5,
DIPK1C, LRRC66, PTPRN, DMPK, OR5T2, POPDC2, LILRB1, SSR2, ACKR1, OR5K4, SLC27A1, PLPP7, CR2, PEX10, NDUFB6, COQ2, DRD3, CCR4, CD38, ATP7B, SCN5A, SLC6A19, MOSPD1, EFNA3, MC1R,
PCNX1, TMEM178B, CD300LG, TMEM181, KCNK15, JKAMP, CLCNKA, SLC7A9, OR5AK2, RHBDF2, GDAP1, MET, SLC12A9, TBXA2R, KDELR2, DENND5B, BAK1, MT-CO2, ATP8A1, B3GALT4, SDC1, TMEM160, ABCB9, MCOLN2, SLC16A11,
HTR5A, SEMA4A, CXADR, TMEM125, TREML2, CALN1, CYP20A1, B4GALNT4, OR51V1, GPR18, CASR, OR2H1, SLC23A1, CLECL1, CLSTN1, SLC10A5, CYC1, KCNV1, HAVCR2, PTGER3, CFAP65, LRFN2, FCGR1A, SLITRK1, NOMO1,
OR4X1, SLC15A5, PKD1L2, LRRC4, RUSF1, GLIPR1, SLC25A25, CLCN1, SLC30A6, HS3ST3A1, CXCR3, PEX16, EPHB2, PCDHGA12, RTP4, FCMR, TMEM156, TAS1R1, MUSK, KCNJ15, C20orf141, OR2T35, TOR1AIP1, GAS1, ENTPD6,
ADGRE3, LMF2, EBAG9, COX11, BEST1, LINGO2, TMEM70, DNAJC15, CREB3, EMP1, PTDSS1, ALG14, CHRM3, CEACAM19, KCNN3, ALG2, SELP, COMTD1, EMC7, DCC, SLC47A1, CDRT15L2, TMEM218, TMEM231, KLRC1,
LTB4R2, OR1E1, PTGER4, TMEM114, GPR180, NRXN2, SCD, ERGIC3, SHISAL2A, CERS1, GJA1, CLEC1A, GPR101, OR52I1, PCDHB2, SLCO1B7, PIANP, SLC26A8, NAT14, CTLA4, OR56A1, WDR83OS, TMED10, PLVAP, NPY5R,
OR51D1, MYADML2, SLC12A2, SLCO4A1, OR2S2, LIM2, MC4R, AMHR2, OR2A12, PTCHD3, PNPLA7, HACD4, CD80, SLC25A48, GABRA1, MTDH, DLK1, TMEM31, FZD7, RGR, GPR6, LILRA5, MC2R, KREMEN2, OR5B3,
SLAMF1, TMEM167B, SMIM10, STX18, ST6GALNAC4, OPA1, RDH8, FGFR1, SLC22A14, AQP11, NKAIN3, CDH12, OXER1, TMEM127, TMEM91, CD151, NSG1, NMUR2, MRGPRX2, PDE3B, MICA, KISS1R, ATF6B, C1orf115, SLC30A10,
TMEM205, FAXDC2, DUOX1, PERP, CHRM1, DISP1, LRRC38, KTN1, TMEM35A, SLC22A10, MARCHF11, TMEM138, TLR2, OR51A2, OR13C2, GRID2, OR52N2, TCTA, ASIC4, DGCR2, CREB3L3, ADGRE5, SYT4, MEGF9, CD40,
UGT1A10, CFAP47, PRRG4, F2RL2, FCAMR, SLC4A3, ABCB5, SPNS1, OR2AP1, CLEC14A, CDON, SEL1L, SLC25A36, SLC36A3, DDOST, OR5AU1, OR1J2, SEC14L4, KCNG1, METTL23, SFRP5, SLC6A17, GINM1, ZACN, GPR173,
TYR, SLC38A1, CTXN3, TENM4, PRTG, SLC35B2, SMIM11, CYP4X1, GDPD3, SLC60A2, FAM241B, MOSPD3, CD93, TPST2, LEMD3, SEC11C, MIA3, ELOVL4, KCNA2, CDH7, VAMP8, JAML, IGSF3, TPCN1, ADRB1,
SRPRB, CLEC4M, LINGO4, ODR4, SLC17A5, PCDHGA9, UNC5D, CDHR5, ADGRA1, CSMD3, NDST3, TMEM167A, RRH, SDC3, GLDN, SIT1, OR51A4, ICAM3, ATP6V0A2, NDST1, PTGDR, SIGLEC8, TMEM37, CLDN20, FAM162B,
XKR4, TM4SF20, LDAF1, UPK1B, B3GAT2, ZDHHC21, LAYN, SCARB2, TMPRSS7, CHODL, PKD1, MUC1, TOMM70, PCDH15, SSTR3, CHST10, SLC37A4, STX4, OR5T1, ITPRIPL1, SLC39A8, ABCC11, CD47, YIF1A, TNFRSF10D,
CD1B, ADGRF1, ATP1A3, DISP2, IL22RA1, PCDHB9, TMC8, TMEM239, NDUFA3, LPCAT2, TMEM9B, TAAR6, OR2L2, NOX1, ACVR1B, OR51B4, CERS5, DISP3, PARP16, OR51G1, TRABD2B, HS6ST3, ZDHHC8, SLC44A5, ARV1,
MRGPRE, ZDHHC16, ADAM33, NMBR, CXCR6, ST3GAL1, SLC26A2, NIPA2, ADORA2A, ADRA2A, SVOPL, KCNH3, GPR83, OR1N2, SGCZ, SLCO6A1, TMEM200A, IL4R, TSPAN4, IRAG2, UGT2B4, TMEM39A, HCRTR2, SLC25A26, IGSF8,
YIPF7, SHISAL2B, CD99, SEC61G, STEAP1B, CDH9, DNAJC22, CRIM1, CEACAM20, TMEM106B, SLC2A12, LMAN1L, SLC26A10P, SV2C, LY6E, ALG8, FZD6, NRCAM, OR2B2, REEP6, GABRE, LRRC37A2, GALNT6, DPY19L1, TBC1D20,
FAM171A1, GALNT17, SLC35F4, TMEM67, ADIPOR1, NIPAL2, TNFRSF4, PMP22, SDC4, RNF215, OR5AR1, GPM6B, ENPEP, SOAT1, SLC44A1, ZDHHC11, ANKLE2, RNF175, ISLR2, TMEM183BP, SLC7A5, RNF13, DEGS2, APOOL, SLC35E2B,
PCDHA8, TMED2, OR2F2, TMEM68, TNFRSF8, GABRA5, LRRC59, OR4D5, DSC1, BCAP31, ADORA2B, ST6GALNAC2, PRLHR, PIP4P1, SLC25A2, SIGLEC14, JTB, PROM2, KLB, B3GNT5, APCDD1L, TMEM213, SLC35G5, SERINC3, AGPAT4,
TRAF3IP3, CDH3, CACNG4, HAS2, EQTN, PITPNM2, TNFRSF13B, LRRC8B, PILRB, SPCS1, NPDC1, OXA1L, DRD1, ATRNL1, VTI1A, PARL, BEAN1, RHD, P2RY8, SLC9A9, SGMS2, CDH17, OR11G2, SYNDIG1, OR1L1,
TYRO3, TM9SF2, ADGRG7, ORMDL3, SLC22A1, SUN1, TMEM176B, IL3RA, CLCN5, ALPL, RETREG1, ZDHHC4, NDUFA11, OR11H2, TMEM238, OR1D5, GIMAP2, GLP1R, NINJ2, DGAT2L6, FPR3, SFXN3, SYT3, OR2AG2, KMO,
PTPRM, CLDN16, SPATA31A3, IL18RAP, HGSNAT, EDAR, OR4N5, IL22RA2, NECTIN3, ADAM29, CD2, OR52E4, GPC3, TSPAN3, PCDHGB4, LGR6, ABCC6, CD19, ORAI1, IGDCC3, RAMP3, PCDHGA7, TRO, RPRM, GABRR2,
A4GALT, BACE2, OR13H1, ADAM8, KRT10-AS1, RABAC1, TMEM132E, CDH1, ADRA2C, OR5AS1, KCNMA1, OR10AG1, CD3D, AGRN, SLC26A11, MTX1, PLP1, MANSC4, TRAT1, TMEM217, MXRA8, SLC71A2, OR4K14, PIGA, OR10G9,
SPPL2A, SLC25A51, RTN2, NTRK1, PROKR1, DBH, CHST5, SYNE3, APLNR, TSPAN12, HSD3B7, VRK2, TRHDE, TMEM179, CLEC2A, RETREG3, PRKD1, MAN1A2, TOMM22, POFUT4, MAGT1, MBOAT4, TMEM59, LIFR, BNIP1,
MAL2, SLC39A14, MPV17L2, GRPR, GHITM, PTPRJ, MLC1, EDA, HLA-DMB, SLC20A1, RNF150, PTH1R, CACNA1C, FXYD7, OR52H1, GPR19, MOG, SLC25A24, SLC35F2, HACD3, SLC27A2, TRAM1, ARMH3, SLCO1C1, DLL4,
MOXD1, ACVR1, GPR25, PCDHGA10, USE1, STEAP1, FITM1, TMTC4, OR5T3, NCR3, FFAR4, CD300C, AGPAT1, CLEC12A, GPR151, SYT10, SLC29A2, PCDHGB7, OR9A2, DGKE, SLC16A8, IYD, RNF24, ABHD16A, OR6C4,
CSMD1, AIG1, CLEC2L, P2RY10, ALPI, ZNRF3, REEP3, ACP3, FGFR2, ART3, TMEM117, ABCA10, TRIM59, VMA12, CD8A, TMEM87A, MIP, CNTNAP3, LPAR6, PTPRC, TRPM8, GPR139, SLC16A4, SUCNR1, SLC25A42,
FOLR1, SCARA3, ACKR3, COL15A1, TMEM121, TMEM65, SLC38A11, NDUFB8, HHATL, OR3A2, PLPPR4, SLC5A5, PLPP3, SLC39A13, SEMA4D, ELFN1, FLOT1, ORMDL1, CPT1A, LRRTM1, SLC35D3, OR8U9, OR10G8, ST8SIA2, TNFRSF1B,
TMEM9, HTR2B, PCDHGA4, OR52E2, FAM171A2, MICOS10, TMPRSS12, CD86, OR2W3, TRPM4, SLC4A4, SLC39A7, KDR, TMEM151B, ADGRG4, ERLN, SCNN1G, PLD5, SPACA1, HRCT1, PRAF2, CTAGE15, ASIC1, CLEC17A, C6orf89,
NYNRIN, CD164L2, MBTPS2, OR6C2, CRELD1, TRPC5, VPS35L, A4GNT, NALF1, OR5H15, TNFRSF18, EPHB1, OR5L1, KLRF2, GRM6, CNR1, TMEM187, SSTR5, SYNE1, ERGIC2, TMEM14EP, ATP6V0C, PKDREJ, NRG1, OR1L4,
OR10A6, FAM8A1, EXT2, BTC, TECR, SEMA6C, NDFIP2, SCAI, LPCAT4, ZDHHC23, PTPRE, TMEM268, KCNK17, NUP210L, OSTC, GGT6, ADRA1A, NOTCH1, TLR7, AMFR, SLC51B, RTN4, MS4A4E, TBC1D9B, SEMA4F,
GJB7, TARM1, SPINT2, DSG4, SLC2A8, SLC31A2, REEP5, CNGA2, TMEM210, FLVCR2, HCAR2, EFNB3, FPR1, CLRN1, SPNS2, KIR2DS4, HVCN1, MGAT5B, DSG1, MINAR2, BNIP3L, CLDN11, ICMT, OR2Z1, OR4C15,
BCAP29, PCDHGA6, STXBP5L, CPD, CCR8, KCNK9, BLCAP, KDSR, TMEM150C, OR10A4, SLC9A6, CLDN7, OR5H1, GPR143, ABCD1, OR8D1, STX3, OR2A14, TRPV1, SLC26A6, EXTL3, TMEM184B, JAM2, LCT, OR6N1,
OR51A7, CUZD1, KLRC4, GPC5, MLNR, ILDR1, ACSL4, MME, GPR135, TAS2R19, MLANA, CLDN3, IGDCC4, OR5J2, CLPTM1L, OR10W1, GPRC5B, SLC6A13, CA9, FMO4, ASPH, ADGRG2, TMEM94, IFITM1, TMEM132D,
RFT1, DPP4, COX20, ANO5, EMC4, MS4A6E, NDUFA13, LRTM1, CTAGE9, SPATA31C2, FCRL1, ADRA2B, GPR31, TMCO6, SLC46A2, MOGAT3, AGMO, IL17RE, DNAJB14, CYP4Z1, PCDHA3, OR6C6, PCDHB4, B3GNT3, FCER1A,
SLC39A1, DHRS9, PLD4, TMEM229A, HLA-DRB3, MT-ATP8, FLRT1, ICAM4, CD68, SLC5A6, IFI27, MARCHF2, PCNX2, EPOR, MANEA, CHRNB1, SCIMP, KCNJ16, SLC16A12, RHBDF1, OR11H1, SLC43A2, VTCN1, TCTN2, TIMM17B,
ARLN, UGT3A2, TECPR1, MUCL3, TMEM52B, ZDHHC24, TMPRSS15, SLC22A7, FAM241A, PCDHA1, OSBPL5, CHPF2, TMEM253, MYOF, OR6T1, DNAJC18, OR10AD1, ABHD2, PNPLA3, ELOVL3, DCBLD2, CERS4, COMT, EMC6, OR10X1,
OR2M7, SLCO3A1, OR2B6, DHRS7B, EVI2A, LRIG3, OR2H2, TMEM186, CHL1, OR6X1, OR2J3, ATP13A5, VASN, IGSF23, TMEM129, PAQR7, MPZ, PPP1R3F, SLC9B2, ABCC3, MOGS, RHBDD2, BTN3A1, SYT6, PEX12,
FMO1, HBEGF, BTNL3, HSD3B2, RNF223, KCNK18, SCAMP5, ADIG, TNFRSF13C, KCNS2, ARMCX6, SLC9C1, HTR3C, EBP, OMA1, CHSY3, DCT, SLC44A4, MS4A1, LETM2, NOX5, ALPP, SLC25A43, ITPR3, EFNB1,
CXCL16, KCNA7, VMA21, SRD5A1, PLPP2, TMEM69, ATP1B4, CYP4F8, RHBDL3, GPR161, LRRC70, TFR2, GRIK2, CHRNA2, ATP1A4, SLC34A1, GDPD5, GPR37, HEPHL1, SLC37A1, TMEM119, PCDHA12, SLC25A14, IGSF9B, DCAF17,
MYRF, ALCAM, PXMP4, IKBIP, PCSK4, GAL3ST1, INSRR, ABCB8, SLC39A2, OR5L2, GPR148, GALNT1, KCNQ3, P2RY13, SLC35G1, GPRC5D, SERP2, EDEM1, OR5H14, CD96, MPEG1, PCDH9, DNAJB12, SLCO4C1, TAS2R14,
PIGL, SUN2, GBA2, GJA10, MICU1, B3GALT6, MUC16, MMEL1, PSEN2, B3GALT1, SLC2A14, TNFRSF11A, CLRN3, NAGPA, ATP5MJ, SLC2A5, GPC6, PLAUR, ABCC12, SLC7A13, NEMP2, MINAR1, SLC16A1, LEPROT, C9orf57,
CHST14, ATAD3A, ADCY8, SLITRK4, PLSCR4, PDGFRA, CCR5, AXL, OR1G1, ADGRD2, CD58, SYNGR4, HLA-DRA, RNF183, KCNH1, ENTPD3, ANO10, GPR84, KIAA0319, MRAP2, PIGX, ITPR1, OR10G4, OR2D3, NCR3LG1,
BPI, TLCD3B, GASK1B, IL1R2, ST8SIA4, ADCY5, OR4D2, ERLIN2, MT-CO1, ATP2C1, SACM1L, CA14, SEL1L2, SPAG4, TRPV2, FNDC5, ATP6AP1L, ENPP7, CYP3A4, DCHS1, RELL1, RELL2, MS4A4A, TAFAZZIN, PKD2,
OR11H12, PTPRZ1, MFF, SLC2A13, SLC61A1, SCARB1, SLC25A41, TMEM182, OR6K6, KCNK5, AFG3L2, GPR39, KCNJ2, TRPA1, OR2T29, MMP17, PXMP2, GPR32, OR1I1, EVA1C, SELL, SLC17A9, TEX261, LRFN4, TMEM120A,
TLCD3A, CD69, TMEM256, GPRC5A, LVRN, CD276, MRS2, SPNS3, VNN1, BFAR, ADAM2, PTPMT1, NKAIN2, BTNL2, CLDND2, CYBC1, CMKLR1, PCDH1, OR10A2, SCAMP1, LRRC4C, SNORC, OR2B3, C1orf210, ASGR1,
LAPTM4B, UQCC4, GJC2, CNGB3, UGT2B11, OR3A3, MS4A5, AKAP1, OR8B8, OR6C3, G6PC1, LYSET, OR2T27, OR5I1, LAMP5, IL36R, RTP5, TMEM88, PCDHB5, FAM187B, PCDHGA3, VAMP5, GJB4, PIGK, TRAM2,
HTR3A, TMEM82, DYNAP, GPR146, LRP3, EREG, MIEF1, NTSR1, BET1, LDLRAD2, PCDHB1, ATP6V0A4, BTN3A2, GPR17, ORMDL2, CLDN4, MGAT1, NRP1, GXYLT1, RARG, ABCC1, CDH2, ESYT2, UGT1A8, SLC17A7

Link: http://amigo.geneontology.org/amigo/term/GO:0016021
